Organism: Homo sapiens
Source: Harmonizome dataset HMDB Metabolites of Enzymes
Set type: metabolite
Association: protein-metabolite associations by manual literature curation
Measurement: association by literature curation

Genes (34):
MOGAT3 PNPLA4 DGAT2 PLB1 CEL CES1 CPT1B LIPF LIPG LPL P4HB LIPA APOE MOGAT1 APOC3 SLC27A1 CPT1A MGLL MTTP PNLIPRP2 APOA5 LIPE MOGAT2 APOA1 PNLIPRP1
DGAT1 PNLIP LIPC CPT2 PNPLA3 APOA4 CETP APOB CD36

Gene list: TG(20:3(5Z,8Z,11Z)/22:5(7Z,10Z,13Z,16Z,19Z)/18:3(9Z,12Z,15Z))
Link: http://www.hmdb.ca/metabolites/HMDB51366
